Organism: Danio rerio
Source: FishEnrichr library GO Biological Process GeneRIF
Set type: genes linked to the term through PubMed papers that mention both

Genes (10):
tjp1a, panx1a, entpd1, mmp11a, mmp11b, serpinh1b, ctbp2l, gja1b, ctbp1, prnpa

Gene set: cell-cell junction organization (GO:0045216)
